Disease: developmental and epileptic encephalopathy 16
Species: Danio rerio
Database: Alliance of Genome Resources disease annotations
Description: A developmental and epileptic encephalopathy characterized by seizure onset in the first weeks or months of life, delayed or regression of psychomotor development, and hypotonia that has material basis in homozygous or compound heterozygous mutation in the TBC1D24 gene on chromosome 16p13.
Identifier: DOID:0080449
Synonyms: DEE16; early infantile epileptic encephalopathy 16; EIEE16
Parent terms: is a early infantile epileptic encephalopathy; is a autosomal recessive disease; is a developmental and epileptic encephalopathy
Evidence codes: IEA electronic annotation

Associated genes (1):
- tbc1d24 (TBC1 domain family, member 24): implicated via orthology, IEA based on TBC1D24 (Hsa), Tbc1d24 (Mmu)
